# MCM3AP-AS1

Organism: Homo sapiens
Source: miEAA, NPInter precursor

microRNAs (4):
- hsa-mir-6838
- hsa-mir-24-1
- hsa-mir-320a
- hsa-mir-194-2
